Aplasia/Hypoplasia of the eyebrow
Homo sapiens, Human Phenotype Ontology gene annotations

Absence or underdevelopment of the eyebrow.

Identifier: HP:0100840
Parent terms: is a Abnormal eyebrow morphology
Child terms with annotated genes: Absent eyebrow (40); Thin eyebrow (33); Sparse eyebrow (177)

Genes with this phenotype in their diseases (55):
- ABCA12 (ATP binding cassette subfamily A member 12): Lamellar ichthyosis (ORPHA:313, frequent)
- ADA (adenosine deaminase): Omenn syndrome (ORPHA:39041, frequent)
- AHSG (alpha 2-HS glycoprotein): Alopecia-intellectual disability syndrome (ORPHA:2850, very frequent)
- ALOX12B (arachidonate 12-lipoxygenase, 12R type): Lamellar ichthyosis (ORPHA:313, frequent)
- ALOXE3 (arachidonate epidermal lipoxygenase 3): Lamellar ichthyosis (ORPHA:313, frequent)
- ANAPC1 (anaphase promoting complex subunit 1): Rothmund-Thomson syndrome type 1 (ORPHA:221008, occasional)
- ASPRV1 (aspartic peptidase retroviral like 1): Lamellar ichthyosis (ORPHA:313, frequent)
- BCS1L (BCS1 ubiquinol-cytochrome c reductase complex chaperone): Björnstad syndrome (ORPHA:123, very frequent)
- BRAF (B-Raf proto-oncogene, serine/threonine kinase): Cardiofaciocutaneous syndrome (ORPHA:1340, very frequent)
- CHD7 (chromodomain helicase DNA binding protein 7): Omenn syndrome (ORPHA:39041, frequent)
- CYP4F22 (cytochrome P450 family 4 subfamily F member 22): Lamellar ichthyosis (ORPHA:313, frequent)
- DCAF17 (DDB1 and CUL4 associated factor 17): Woodhouse-Sakati syndrome (ORPHA:3464, very frequent)
- DCLRE1C (DNA cross-link repair 1C): Omenn syndrome (ORPHA:39041, frequent)
- DNAJC21 (DnaJ heat shock protein family (Hsp40) member C21): bone marrow failure syndrome 3 (OMIM:617052)
- EDA (ectodysplasin A): X-linked hypohidrotic ectodermal dysplasia (ORPHA:181, very frequent)
- EDA2R (ectodysplasin A2 receptor): X-linked hypohidrotic ectodermal dysplasia (ORPHA:181, very frequent)
- EPS8L3 (EPS8 signaling adaptor L3): Marie Unna hereditary hypotrichosis (ORPHA:444, very frequent)
- FLI1 (Fli-1 proto-oncogene, ETS transcription factor): Jacobsen syndrome (ORPHA:2308, frequent)
- HBA1 (hemoglobin subunit alpha 1): Alpha-thalassemia-intellectual disability syndrome linked to chromosome 16 (ORPHA:98791, occasional)
- HBA2 (hemoglobin subunit alpha 2): Alpha-thalassemia-intellectual disability syndrome linked to chromosome 16 (ORPHA:98791, occasional)
- HR (HR lysine demethylase and nuclear receptor corepressor): Marie Unna hereditary hypotrichosis (ORPHA:444, very frequent)
- IL2RG (interleukin 2 receptor subunit gamma): Omenn syndrome (ORPHA:39041, frequent)
- IL7R (interleukin 7 receptor): Omenn syndrome (ORPHA:39041, frequent)
- ITGB6 (integrin subunit beta 6): Alopecia-intellectual disability syndrome (ORPHA:2850, very frequent)
- KRAS (KRas proto-oncogene, GTPase): Cardiofaciocutaneous syndrome (ORPHA:1340, very frequent)
- LIPN (lipase family member N): Lamellar ichthyosis (ORPHA:313, frequent)
- LMNA (lamin A/C): Atypical Werner syndrome (ORPHA:79474, very frequent)
- LSS (lanosterol synthase): Alopecia-intellectual disability syndrome (ORPHA:2850, very frequent)
- MAP2K1 (mitogen-activated protein kinase kinase 1): Cardiofaciocutaneous syndrome (ORPHA:1340, very frequent)
- MAP2K2 (mitogen-activated protein kinase kinase 2): Cardiofaciocutaneous syndrome (ORPHA:1340, very frequent)
- NAA10 (N-alpha-acetyltransferase 10, NatA catalytic subunit): Ogden syndrome (ORPHA:276432, frequent)
- NECTIN1 (nectin cell adhesion molecule 1): Cleft lip/palate-ectodermal dysplasia syndrome (ORPHA:3253, frequent)
- NIPAL4 (NIPA like domain containing 4): Lamellar ichthyosis (ORPHA:313, frequent)
- NUDCD3 (NudC domain containing 3): Omenn syndrome (ORPHA:39041, frequent)
- OTX2 (orthodenticle homeobox 2): Agnathia-holoprosencephaly-situs inversus syndrome (ORPHA:990, very frequent)
- PCNT (pericentrin): Microcephalic osteodysplastic primordial dwarfism type II (ORPHA:2637, frequent)
- PPP1CB (protein phosphatase 1 catalytic subunit beta): Noonan syndrome-like disorder with loose anagen hair (ORPHA:2701, frequent)
- PRRX1 (paired related homeobox 1): Agnathia-holoprosencephaly-situs inversus syndrome (ORPHA:990, very frequent)
- PSMB10 (proteasome 20S subunit beta 10): Omenn syndrome (ORPHA:39041, frequent)
- RAG1 (recombination activating 1): Omenn syndrome (ORPHA:39041, frequent)
- RAG2 (recombination activating 2): Omenn syndrome (ORPHA:39041, frequent)
- RECQL4 (RecQ like helicase 4): Rothmund-Thomson syndrome type 2 (ORPHA:221016, frequent)
- RIPK4 (receptor interacting serine/threonine kinase 4): Bartsocas-Papas syndrome (ORPHA:1234, very frequent)
- RMRP (RNA component of mitochondrial RNA processing endoribonuclease): Omenn syndrome (ORPHA:39041, frequent)
- RPL21 (ribosomal protein L21): hypotrichosis 12 (OMIM:615885, 10/13)
- SDR9C7 (short chain dehydrogenase/reductase family 9C member 7): Lamellar ichthyosis (ORPHA:313, frequent)
- SF3B4 (splicing factor 3b subunit 4): Nager syndrome (ORPHA:245, frequent)
- SHOC2 (SHOC2 leucine rich repeat scaffold protein): Noonan syndrome-like disorder with loose anagen hair (ORPHA:2701, frequent)
- SNRPE (small nuclear ribonucleoprotein polypeptide E): hypotrichosis 11 (OMIM:615059)
- SULT2B1 (sulfotransferase family 2B member 1): Lamellar ichthyosis (ORPHA:313, frequent)
- TGM1 (transglutaminase 1): Lamellar ichthyosis (ORPHA:313, frequent)
- TWIST2 (twist family bHLH transcription factor 2): Barber-Say syndrome (ORPHA:1231, very frequent)
- WDR35 (WD repeat domain 35): short-rib thoracic dysplasia 7 with or without polydactyly (OMIM:614091)
- WNT10A (Wnt family member 10A): Schöpf-Schulz-Passarge syndrome (ORPHA:50944, frequent)
- ZMPSTE24 (zinc metallopeptidase STE24): restrictive dermopathy 1 (OMIM:275210)

Further genes annotated to more specific terms (193):
PIGL, RAF1, SLC1A3, PPP2R3C, ITPR3, UROS, AEBP1, LEF1, KRT6B, CDC42BPB, COL11A1, LGI1, COG6, SOS1, HRURF, PTBP1, ITGA3, GJA1, KMT5B, BCL11A, MESD, SAT1, SPINK5, JARID2, DPH1,
KDM6A, H4C5, YWHAZ, PKP1, PEX1, NUP188, GAD1, SUPT7L, CRIPT, B4GALT7, CDH3, DSG4, MAN1B1, SMS, SCN2A, REL, NF1, PQBP1, KRT17, DNA2, SPRED2, ST14, BANF1, ASXL3, STAG1,
JUP, EEFSEC, AASS, MED12L, STAG2, LIPH, RNU2-2, CHST3, PURA, CWC27, PAN2, GJB2, TM2D3, KRT25, USB1, SOX18, DSC3, PLXNA1, TGDS, TTC7A, PUM1, PI4KA, SPOP, H3-3A, APCDD1,
YY1, KRT74, LMBRD2, TMEM147, KDM4B, EBP, WLS, BRF1, ATP1A2, TBCD, XPO1, CRELD1, NSD1, MARK2, RBL2, POLR3A, FIG4, SLC2A1, HERC1, BRD4, KDM1A, KMT2D, KDF1, CDC45, ATAD3A,
HNRNPK, TCF4, RNU4ATAC, DONSON, CNTNAP2, CHD6, PEX6, RAP1B, FRAS1, LTV1, DHX30, TSHZ3, WNT10B, ALX4, BCL11B, PIGK, VAC14, HECW2, CILK1, FAM111B, MED25, TRPS1, UBE3B, RIN2, GNPTAB,
LZTR1, THUMPD1, EDAR, HEPHL1, HOXC13, SON, RNU12, MAPKAPK5, MAB21L1, AARS1, CACNA1A, DPH2, POGZ, RNF113A, MDGA2, MEIS2, SIAH1, KRT71, DPH5, TBX3, WDR26, CLDN1, ATR, CEP120, TP63,
GJB6, RHOBTB2, IKBKG, RPS28, ATP1A3, ELFN1, MT-TL2, MED16, NFIB, LARP7, CACHD1, DSP, FBXO11, LPAR6, MARS1, LRP1, CTCF, MBTPS2, HDAC4, CDC42, KRT85, ODC1, KANK2, GTPBP2, MEGF8,
AXIN2, ALX1, DDX3X, KAT6A, ANTXR1, IRX5, DOLK, EDARADD, KREMEN1, KAT5, SOS2, SMARCA2, GTPBP1, CCNK, MTX2, DLX4, KIFBP, MED12
